MAPK4 (mitogen-activated protein kinase 4)
Homo sapiens, KEA3, STRING.bind library

Content: physical partners from STRING

Interacting proteins (33):
CDC14A, ABL1, CDKN3, MAP2K5, CCND3, SDK2, SPEG, MAPKAPK3, CDK11B, DUSP23, LRRK2, CDK12, MEF2A, MAP2K1, MAP2K3, MAP2K2, PFKP, CDC14B, CDK13, MAPKAPK5, TRIO, MEF2D, TLCD3A, PTPDC1, FASTKD5,
LRRK1, MAP2K6, MEF2C, OBSCN, MAPKAPK2, MEF2B, A1BG-AS1, CDK11A
